sorbinil
Homo sapiens, Harmonizome dataset CTD Gene-Chemical Interactions

An azaspiro compound having a monofluoro-substituted chromane skeleton spiro-linked to an imidazolidinedione ring. (Chemical Entities of Biological Interest Ontology, CHEBI_102029)

Link: http://ctdbase.org/detail.go?type=chem&acc=C026411
Set type: chemical
Association: gene-chemical associations by manual literature curation
Measurement: association by literature curation

Genes (8):
- NOS2 (nitric oxide synthase 2)
- AKR1B10 (aldo-keto reductase family 1 member B10)
- AKR1B1 (aldo-keto reductase family 1 member B)
- PTGS2 (prostaglandin-endoperoxide synthase 2)
- TNF (tumor necrosis factor)
- RELA (RELA proto-oncogene, NF-kB subunit)
- CXCL8 (C-X-C motif chemokine ligand 8)
- IL6 (interleukin 6)
